makes
Homo sapiens, Harmonizome dataset GeneRIF Biological Term Annotations

Set type: biological term
Association: gene-biological term associations from literature-supported statements describing functions of genes
Measurement: association by literature curation

Genes (178):
AGO2 RASA1 GRN EZH2 NHP2 EGFR HLA-B IL17A CALM1 RP1 RALBP1 ADAM12 PROM1 NOS3 TNFRSF8 FOLR1 HLA-A F13A1 FOSL1 MTHFR HBA2 GPRC5D ATP7A APLP1 BCHE
MSX2 ASGR1 NOTCH1 SERPINF2 ERBB4 NOD2 SECISBP2 PLK1 PRSS8 CDKN2A F2 SMAD7 BBC3 IGF2R NUDT21 OAS1 ACO2 SCN5A CD33 GRP RSF1 AGT E2F1 KIT CYP2C19
KITLG MLXIP CD24 KRAS LRAT ADAM17 NAIP C1R FLG ROR1 ERBB2 RHOB MIR20A AQP4 SLC29A2 HFE IL21 ABL1 EIF4EBP1 IKZF1 MCMBP MIR24-1 STAT3 TWIST2 IGF1
PGR MAGEA1 DDB1 DGAT1 LHCGR SERPINC1 CYP2C9 NR1H3 MTOR TIMP1 RPS3A MYO5A TET2 CYP2C8 BMP2 ITGA2 SMO SLC9A1 HSPB1 PDGFRA TIMP2 ADAMTS13 ESR1 NR1H2 EPB41
MAGEA3 USF1 EDNRB SRRM2 MKI67 ITGB1 TP53 APOE PYY ARHGDIA PIP5K1C CISD1 CSF2 DHX9 TAS2R43 PAPPA TLN1 NRGN DPP4 CRYAA TAS2R31 RHOA DAXX GNAS ATG14
PPARGC1A RNF19A H2AX TSPYL2 MMP1 GPER1 CCL2 LPL EIF4E SATB1 CHRNA4 HAVCR2 IGFBP3 CYCS PGRMC1 MYC GJA1 AKT1S1 MMP9 JAK2 ABCC1 RAF1 SVEP1 GP1BA ETV6
CDKN1B ADAM10 HSPA1A PTPN2 CETP BRAF BCL2L2 DICER1 TGFB1 AKT1 RRP1B SMN2 VWF HOPX TNKS ARF6 IKZF2 KMT5A MC3R SLC7A5 APP PRPH2 DDB2 CCND1 IL2
ST14 DFFB GCG
